Transcription factor: CDX4 (caudal type homeobox 4)
Species: Homo sapiens
Database: ChEA3 tissue library, hematopoietic
Content: genes co-expressed with the factor in samples of this tissue

Co-expressed genes (300):
RP11-776A13.4, RP11-441A11.1, RP11-157E21.3, RP4-551E13.2, KCTD9P6, OR11N1P, GLYATL3, OR2BH1P, PTCD2P2, AC005033.6, ASTN1, AC012497.2, RPL32P35, RP11-10A2.1, DSCAM, MTND6P13, GNAT3, TRAV2, POTEB3, SIAH1P1, IVL, ZSCAN5DP, RP11-788M5.3, PAGE3, MTCYBP9,
PCNPP3, AC008694.3, KCNIP4, ADAM3A, GARIN3, POTEB2, RP11-113A11.3, WDR64, VN1R71P, ATP5F1EP1, RP11-157L3.10, SPATA31A7, CBLL2, OR4Q2, RP11-266L9.4, RP5-947P14.2, CYP11A1, RP11-643A5.1, AC062016.3, KRT18P1, RPS26P24, C1DP4, UBE2U, FAF2P1, SERPINA6,
RP1-20N2.7, SULT1C2P2, TINAG, OR14I1, MLKL, RP11-510I21.1, RPSAP65, KLF17P2, RGMA, ZFHX4, OR10A3, CIB4, UOX, E2F6P3, SEPHS1, PTP4A1P6, OR4C5, AC062016.1, ENO3, RBBP4P5, TATDN2P3, KCNH5, AZU1P1, PGAM4P2, POTEB,
OR4K11P, GOLGA8K, HSPE1P9, AC010091.1, MTND2P11, RP13-619I2.2, RP11-142I2.1, RP13-36G14.3, PCDHB18P, GMPPB, RP1-188K17.2, LA16C-60G3.5, SLC52A3, IGKV3OR2-5, RP11-1134I14.2, OR10G9, TEN1-CDK3, POTEC, RPL14P5, TECTB, DPYS, NCAPGP2, AC009474.1, MMP27, BORCS8,
TUBBP6, CDK18, ELAVL2, ADAMTSL2, NCKAP5L, MAGEB3, FAM216A, RP1-261G23.4, GABRP, GAPDHP45, EIF5AP2, BLOC1S5, FGA, SEPTIN14, UNC80, COQ4, MGAT4D, AL023806.1, CLDN10, KCNK4, LDHAP1, IFT27, KCTD9, KB-1562D12.2, PAPPA,
MAP3K15, EMP2, MRPS36P1, RP11-318I4.2, TMEM65, RYR2, H3P36, SLC22A25, AC013439.4, MRPL55, LIMS4, RP4-813F11.3, RP11-421H10.2, MOB1AP1, KB-1582A10.2, ALDH7A1P2, IGLJ4, AC092162.2, OR8K4P, SOD3, RP11-351I21.7, IFNA22P, CTD-2314B22.2, RP6-24A23.6, USP17L23,
NTRK2, TRAJ6, RP11-476I15.5, CTD-2545G14.2, COPS8P3, CTB-25J19.1, DAZAP2P1, TPD52L1, CTD-2315A10.2, NDUFB3, DPPA2P2, LRRC52, AC096664.2, RP11-322A17.3, YAP1, RP11-104C4.2, TYRO3, PHF20L1, RNF44, CYB5R4, TPI1P3, PTDSS2, UPK1B, PPIAP1, CTD-2026G22.1,
RPL12P22, LIMS3, LRRC3B, INTS11, RP11-400K9.2, GPD1L, RP11-374M1.9, OR5M8, NF1P3, AC073065.3, SSU72L6, OR4K3, B4GALT4, HMGCLL1, RP11-322E11.1, RP11-316M21.9, SPP2, SLC25A6P4, AF003529.2, FABP5P14, UNC13B, CHRNA5, OR2AQ1P, RPL29P14, EIF3J,
SEM1P1, CTC-457E21.4, P4HA3, SPMAP2L, EFL1P2, GSTT4, NEK10, STAC2, AP000347.2, CHCHD1, RP11-472E5.3, FAM9A, TRPM7, AC013262.1, OR4A17P, KARS1P1, TRIM51CP, DMBX1, SUPT4H1P2, KRT8P24, CH17-39B16.1, RP11-294O2.1, MYORG, RP11-571I18.2, RINT1,
FBXO15, ZNF541, TLE2, SHANK2, IL10RB, CHST4, LTO1P1, HKDC1, MIA2, COLEC12, CHIAP2, OR4C45, SLC30A5, NMRAL1, RP11-507D14.4, LDLRAD3, COPS7B, AC130360.7, VDAC2P3, RSL1D1, DEPDC1B, ASS1P10, AMD1P4, TRAJ40, GOLGA5,
SLC7A14, FILIP1L, CERS5, GAPDHP55, SCDP1, HINT1, KRT78, TUBBP5, TTC6, INAVA, LRTOMT, GINS3, CEP57, HLA-V, CARD18, ZNF682, RP11-356M20.2, KCNJ11, GPR3, DPP6, RPL7L1P10, AKAP5, PYROXD1, PGAM1P1, CT45A7,
FOXP1, RPS6KA6, IER5, SFXN1, SLC26A5, USP9X, LYPD5, GLTPP1, DNAH6, RP11-343B22.2, TACC1P1, LRRC71, CAPN7, GREB1, RP11-89A16.1, SLC22A2, AMYP1, VDAC1P13, LRSAM1, RPL36AP39, AC011043.1, CFAP90, MAP4K5, ACVRL1, RP11-762H8.2
